# Mucoepidermoid carcinoma

Organism: Homo sapiens
Source: Enrichr library Rare Diseases GeneRIF ARCHS4 Predictions
Set type: genes associated with a disease
Resource: https://www.ncbi.nlm.nih.gov/gene/about-generif

Genes (200):
ABCC1 ABL1 ACIN1 ACTN1 ACTN4 ADAM15 AKT1 ANAPC2 ANKRD52 AP3D1 APH1A ATP13A3 ATXN2L ATXN7L3 B4GALT5 BAG6 BCL9L BLTP2 CALR CANT1 CAPN1 CAPN2 CAPNS1 CARM1 CCAR2
CDC42BPB CENPB CHMP4B CHPF2 CLUH CNOT1 CNOT12 CNOT3 CPSF7 CTNNA1 CTNND1 DCAF15 DHX37 DIAPH1 DLST DNM2 DSG2 EIF3B EIF4G1 EIF4H ELF4 ERF ESYT2 ETF1 F11R
FAM120A FBRS FLII FLNA FLNB FOSL2 FURIN GAK GALNT2 GANAB GATAD2A GCN1 GIPC1 GNB2 GPR107 GTF3C1 HDGF HDLBP HIRA HNRNPL HNRNPUL1 HUWE1 INCENP INF2 INPPL1
INTS1 IPO7 IRAK1 ISY1-RAB43 ITPR3 JUP KDM5C KHNYN KHSRP KLF16 LAD1 LAMP1 LASP1 LMNA LMNB1 LMNB2 LRP10 LRRC59 LSR MAPKAPK2 MGAT1 MGAT4B MICALL1 MINK1 MLEC
MOGS MTA2 MYH9 MYO1C MYO1E MYO9B MYOF NACC1 NCOR2 NDST1 NFE2L1 NHSL3 NIBAN2 NOP9 OGFR P4HB PACSIN2 PBX2 PCNX3 PDIA3 PES1 PHRF1 PIEZO1 PIP5K1A PKM
PKP3 PLCB3 PLXNB2 POLR2A POM121 PPP6R1 PRKCSH PRPF19 PRPF8 PRRC2A PSMD3 PTBP1 PXN RAB35 RAB5C RAD23B RARG RCC2 REXO1 RPS6KA4 RRBP1 SACK1H SART1 SBNO2 SCAF1
SDC1 SDF4 SEC16A SEC61A1 SENP3 SEPTIN9 SERINC2 SHC1 SLC1A5 SLC39A7 SLC4A2 SLC7A1 SLC9A1 SMARCD2 SMG5 SNX33 SP1 SPINT1 STK24 STRN4 SUPT6H SURF4 SZRD1 TAF15 TAOK2
TCF20 TJP2 TKT TLN1 TM9SF3 TMBIM1 TMEM63B TPD52L2 TPM4 TRAF7 TRAPPC10 TRIM25 TRIM28 TRIP12 U2AF2 UBE2Z UBE3C UBP1 UBTF UPF1 VCP WDR1 YKT6 ZC3H7B ZDHHC5
